determination of left/right asymmetry in lateral mesoderm
Danio rerio, Gene Ontology annotations

The establishment of the lateral mesoderm with respect to the left and right halves.

Identifier: GO:0003140
Parent terms: is a determination of left/right symmetry; part of lateral mesoderm development
Aspect: biological process
Evidence codes: IGI genetic interaction; IMP mutant phenotype

Genes annotated directly (16):
- dld (deltaD): acts upstream of or within, IGI with ZFIN:ZDB-GENO-080605-3 PMID:20876649
- fgfr2 (fibroblast growth factor receptor 2): acts upstream of or within, IMP PMID:21747958
- atp6ap1b (ATPase H+ transporting accessory protein 1b): acts upstream of or within, IMP PMID:26254189
- gpr22a (G protein-coupled receptor 22a): acts upstream of or within, IMP PMID:25335082
- acvr1l (activin A receptor, type 1 like): acts upstream of or within, IMP PMID:21937597
- tbxta (T-box transcription factor Ta): acts upstream of or within, IMP PMID:12702646
- nphp4 (nephronophthisis 4): acts upstream of or within, IMP PMID:22550138
- ikzf5 (IKAROS family zinc finger 5): acts upstream of or within, IMP PMID:23499657
- dand5 (DAN domain BMP antagonist family member 5): acts upstream of or within, IGI with ZFIN:ZDB-MRPHLNO-060112-1, ZFIN:ZDB-MRPHLNO-060718-1 PMID:15084459; IMP PMID:15084459
- septin6 (septin 6): acts upstream of or within, IMP PMID:24469395
- rargb (retinoic acid receptor, gamma b): acts upstream of or within, IMP PMID:22982668
- wtip (WT1 interacting protein): acts upstream of or within, IMP PMID:27484451
- ncln (nicalin): involved in, IMP PMID:15257293
- spaw (southpaw): acts upstream of or within, IMP PMID:12702646; IGI with ZFIN:ZDB-MRPHLNO-060112-1, ZFIN:ZDB-MRPHLNO-060718-1 PMID:15084459
- nomo (nodal modulator): involved in, IMP PMID:15257293
- atr (ATR checkpoint kinase): acts upstream of or within, IMP PMID:26908596
